# Cancer cell:Lung

Organism: Homo sapiens
Source: Enrichr library CellMarker Augmented 2021
Set type: marker genes of a cell type
Resource: http://biocc.hrbmu.edu.cn/CellMarker/

Genes (101):
AGR2, AP1M2, ARHGEF16, B3GNT3, BAIAP2L1, BCAM, BICDL2, C11orf52, C19orf33, C1orf116, C1orf210, C6orf132, CARD10, CBLC, CDH1, CDH3, CDS1, CGN, CHMP4C, CLDN3, CLDN4, CLDN7, CTNND1, DDR1, DSG2,
DSP, ELF3, EPB41L4B, EPCAM, EPHA2, EPN3, EPS8L2, ERBB2, ERBB3, ESRP1, ESRP2, FERMT1, FOXA1, GJB3, GOLT1A, GPR39, GRB7, GRHL2, IL20RA, IRF6, ITGB4, ITGB6, JUP, KDF1, KRT15,
KRT18, KRT19, KRT7, KRT8, LAD1, LAMA5, LAMC2, MAL2, MISP, MST1R, MYO5B, NHSL3, OVOL1, OVOL2, PERP, PKP3, PPIC, PPL, PRR15, PRR15L, PRSS22, PRSS8, PTPRF, RAB17, RAB25,
RBBP8NL, RHBDF1, RHOD, RIPK4, S100A14, S100A16, SACK1B, SACK1H, SCNN1A, SDC1, SEMA3F, SFN, SHROOM3, SLC44A3, SOWAHB, SP6, SPDEF, TACSTD2, TEAD3, TMEM125, TMEM54, TMEM61, TOM1L1, TSPAN1, VWA1,
YAP1
